TFDP3
Homo sapiens, miEAA, miRTarBase mature

microRNAs (7):
hsa-miR-5006-3p hsa-miR-6883-3p hsa-miR-4668-5p hsa-miR-627-3p hsa-miR-561-3p hsa-miR-4446-5p hsa-miR-4755-5p
